# Bronchial_epithelial_cell_line

Organism: Homo sapiens
Source: Enrichr library Jensen TISSUES
Set type: genes or proteins expressed in a tissue or cell type
Resource: http://tissues.jensenlab.org/

Genes (17):
ANKRD31, CCL11, CCL5, CDH1, CFTR, CSF2, CXCL8, EGFR, HBE1, ICAM1, IL1B, IL6, KHDC4, LINC01433, MUC5AC, MUC5B, TNF
